Organism: Aspergillus nidulans FGSC A4
Source: Gene Ontology annotations
Aspect: molecular function
Evidence codes: IEA electronic annotation

Genes annotated directly (1):
- AN2815: enables, IEA

GO term: mannitol 2-dehydrogenase activity
Catalysis of the reaction: D-mannitol + NAD+ = D-fructose + NADH.
Identifier: GO:0050086
Parent terms: is a oxidoreductase activity, acting on the CH-OH group of donors, NAD or NADP as acceptor
